Compound: HS56
Species: Homo sapiens
Database: Probes & Drugs

Targets (4):
- DAPK3 (death associated protein kinase 3): biochemical pActivity 6.5
- PIM1 (Pim-1 proto-oncogene, serine/threonine kinase): biochemical pActivity 5.83
- PIM2 (Pim-2 proto-oncogene, serine/threonine kinase): biochemical pActivity 4.76
- PIM3 (Pim-3 proto-oncogene, serine/threonine kinase): biochemical pActivity 7.14
